Gene set: Glycosphingolipid transport
Species: Homo sapiens
Database: Harmonizome dataset Reactome Pathways 2024
Link: https://reactome.org/PathwayBrowser/#/R-HSA-9845576
Set type: pathway
Association: protein-pathway associations from curated pathways
Measurement: association by literature curation

Genes (8):
ESYT2 GLTP ESYT1 CLN3 ARF1 CPTP PLEKHA8 ESYT3
